Transcription factor: ZNF408 (zinc finger protein 408)
Species: Homo sapiens
Database: ChEA3 tissue library, brain
Content: genes co-expressed with the factor in samples of this tissue

Co-expressed genes (300):
RP3-384D21.2, SUMO2P12, RP11-536C10.13, GYG1P2, RP4-800G7.3, RP11-463C8.4, RP11-521A24.1, TSHB, RP11-57B24.1, RP11-296L22.7, ITIH3, PFKFB4, RFPL2, RP11-746M1.2, DCAF13P2, AC000095.9, RAB5CP1, AC009963.3, RSL24D1P11, AK3P5, NGF, C17orf78, RFPL3, MRPS10P1, RP11-569G9.7,
HMGB3P7, GPR176, SH3GL1P3, AC109631.1, RP1-4G17.5, RPSAP33, UBE3AP2, OR52V1P, UBL5P2, MID2, IGF1, DPRXP1, MOB3C, PRDX2P1, RP11-269G24.7, RP11-606P2.1, CCL15-CCL14, HMX2, RHBDD1, KRTAP5-11, DRC2, RP11-47F1.1, NF1P8, SAMD3, GAPDHP69,
SNX11, CYP26C1, SLC35C1, ERICH6B, ADH1C, RP11-974F13.5, RARRES2P3, FMO6P, AC069063.2, CCNB3, HSD3BP5, RP11-169L17.5, HMGN2P15, HMGN1P24, CFL1P2, CTD-3018O17.6, TENT5A, TAGLN2P1, EFHB, RP11-118M12.2, MTCYBP21, PHC1P1, RP11-440D17.2, ANGPTL7, RP11-641C17.4,
RP11-460N20.3, AC011155.1, ELK2BP, DNM1P32, CT45A9, CT45A8, SCAND3P1, GRHPR, PTPRCAP, AC127070.1, BAZ2A, AC003682.17, LA16C-17H1.3, Z98941.1, RP11-345J4.1, PRMT1, SHISA6, IL11RA, AGER, RP4-620F22.3, LPAR6, LTB4R, OR2AG1, PRR22, RP11-85L21.5,
STPG4, SF3B3, CTD-2021A8.2, TOP3BP1, MBNL3, ALOXE3, AC016292.3, RP11-137L10.5, EMC8, CD244, HSPE1P5, RP11-91P24.3, TOB2, TRIM60P18, XXBAC-BPG541D20.6, XXBAC-BCX360G3.2, XXBAC-BPG554J19.2, RP11-57K17.1, AC007325.1, RP11-454P7.1, RP11-250H24.6, RPS6P2, RPL12P23, ABCF2, BICRA,
ZFHX4, CTD-2021A8.3, BMP8A, APRT, CTC-527H23.1, GTF3AP6, ATAT1, TRAPPC2L, RP11-288H12.3, TKT, NAA11, RP11-539G18.1, RBPJP2, ATIC, RASSF5, CIMAP1B, AC011513.3, RPL8, GCN1, GBX1, NT5C1B-RDH14, DMRTC2, RP11-347H15.3, FOXE1, RP11-382B18.6,
RP11-248C1.3, IGF2BP1, RP11-420H19.3, USP17L3, ANKRD16, PIGV, PQBP1, RPSA, RP13-362E11.3, AC068538.2, MIF, CCL15, RP11-479I16.2, RP5-1132H15.3, HEXIM2, DEFT1P2, ADAMDEC1, PDK1, PTBP1, EIF4BP5, ZSWIM5, OR9A2, TRIM62, FDPSP8, SLC26A5,
C1orf162, MCM4, PFKFB1, RPL23AP64, PHB2, KDM3B, TSGA10IP, EIF5A, DPEP2, SNRPGP9, FAR2P4, SSNA1, RP11-989E6.13, AC023491.2, RP11-184I16.3, TADA3, SLC25A38, AK2P2, DTX2, RPL19, NOP53, RBM15B, RAF1, RP11-1H8.4, SURF4,
RPL21P133, VCP, CRABP2, CTB-79E8.3, RP11-137N23.1, GNL2, HNRNPM, CHCHD3, GPR161, EIF4A3, EIF4A1, RP11-49E18.1, PPP1R14B, TOMM6, AC007325.4, F11R, RPL28, AC245100.1, NAT9, SLC25A39, BLCAP, TRAJ23, RPS20P15, RP11-204C16.4, AC009286.1,
RP11-428G5.1, TTC4, IGLV5-48, FOXP4, TMEM39B, ANXA10, FRMD8P1, FCRL4, RPL12P2, MIIP, RPS12P5, CIR1P1, AC090498.1, RP11-556O9.4, MSGN1, RP11-557F20.2, NANOS3, RPL23, SLC38A10, MPIG6B, TREML4, RP5-874C20.8, CAPN15, CUEDC2, H2AX,
EMP3, UTP11, RP11-578F21.10, PRELID1, SS18, GOLGA6L2, UTP14A, RPS29, LONP1, DHRS1, LMNB2, KLHL26, RPL18A, KRT38, RP1-85D24.2, CFL1P8, RP11-373A6.1, CD79A, CETN4P, MGME1, E2F4, RP11-361M4.1, KLHL38, PFN1, GAL,
RPL35, FKBP6, RP11-177A2.5, RP11-26J3.4, ZNF608, KRI1, PRODH2, RAB5IF, SPATA2L, AKR7A2, HMGN2P36, GDF5, NME2, LRCOL1, UBL5, LENEP, SUMO2P7, ITIH6, PTMAP2, IDH2, ZNF335, ATP5MG, RANBP3, HPS6, NUFIP1P1
